GO term: copper ion transmembrane transport
Species: Mus musculus
Database: Gene Ontology annotations
Description: The directed movement of copper cation across a membrane.
Identifier: GO:0035434
Synonyms: copper cation transmembrane transport; copper ion membrane transport
Parent terms: is a copper ion transport; is a monoatomic cation transmembrane transport
Child terms with annotated genes: plasma membrane copper ion transport (3); copper ion export (3)
Aspect: biological process
Evidence codes: IBA biological aspect of ancestor; IEA electronic annotation; IMP mutant phenotype

Genes annotated directly (1):
- Slc31a1 (solute carrier family 31, member 1): involved in, IEA; IBA

Genes annotated directly: involved in, IEA (4):
- Slc46a3 (solute carrier family 46, member 3)
- Slc39a11 (solute carrier family 39 (metal ion transporter), member 11)
- Mmgt2 (membrane magnesium transporter 2)
- Slc31a2 (solute carrier family 31, member 2)

Shown not to apply (1):
- Slc31a2 : acts upstream of or within, IMP PMID:24167251

Further genes annotated to more specific terms (5):
- Atox1 (antioxidant 1 copper chaperone)
- Slc11a2 (solute carrier family 11 (proton-coupled divalent metal ion transporters), member 2)
- Steap2 (six transmembrane epithelial antigen of prostate 2)
- Atp7a (ATPase, copper transporting, alpha polypeptide)
- Atp7b (ATPase, copper transporting, beta polypeptide)
